Organism: Rattus norvegicus
Source: Alliance of Genome Resources disease annotations
Evidence codes: IEA electronic annotation

Associated genes (1):
- Mmp20 (matrix metallopeptidase 20): implicated via orthology, IEA based on MMP20 (Hsa), Mmp20 (Mmu)

Disease: amelogenesis imperfecta hypomaturation type 2A2
An amelogenesis imperfecta that has material basis in homozygous mutation in the matrix metalloproteinase-20 gene (MMP20).
Identifier: DOID:0110060
Synonyms: AI2A2; amelogenesis imperfecta hypomaturation type IIA2; amelogenesis imperfecta, pigmented hypomaturation type, 2; amelogenesis imperfecta type IIA2
Parent terms: is a autosomal recessive disease; is a Amelogenesis Imperfecta Hypomaturation Type
